Organism: Mus musculus
Source: DoRothEA, low-confidence levels D and E
Confidence scale: A (highest, curated) to E (lowest, predicted from motifs or co-expression)

Confidence E, positive mode of regulation (382):
Aar2 Abca5 Abcc10 Abcc5 Adat3 Adcy10 Adh4 Aga Alg14 Alox8 Anapc5 Ankar Ankhd1 Arfgef1 Arhgap22 Arhgef7 Armc3 Arpp21 Ascl4 Asic1 Asic5 Asph Atp11b Atp13a3 Atp6v1h
BC005624 Bcl2l15 Begain Bicd1 Bltp3b Bmi1 Brdt Ca10 Cabp4 Cacna2d3 Carmil3 Cat Cbln1 Cbx6 Ccdc30 Ccdc68 Ccdc91 Ccna2 Cd226 Cd274 Cd84 Cdcp2 Cdh18 Cdh19 Cenpt
Cep350 Cerkl Chd1 Chn2 Chrnb1 Cib1 Clasp2 Cldn10 Cntn1 Cntn5 Cntnap3 Cntrl Col14a1 Col6a6 Commd3 Cox17 Cpsf6 Ctbp2 Ctnnbl1 Ctnnd2 Cttnbp2nl Cxcr5 Cyfip2 Cyld Cyp51
Dema1 Dhx57 Diablo Dlc1 Dld Dmd Dmxl1 Dnaaf3 Dnai1 Dnajb2 Dnajc22 Dock10 Dsg3 Eef1e1 Ehd4 Eif4ebp2 Eif5b Eif6 Elavl4 Ell Elp1 En2 Enpp1 Epb41l3 Epha4
Epha6 Ephb4 Epm2a Erf Etv5 Exoc1 Eya2 Fam13a Fam219a Fat3 Fbxo28 Fbxo3 Ferd3l Fgf5 Fn1 Foxp2 Fyb1 Gabrr1 Gadd45a Galnt1 Garin2 Garin4 Gba2 Gdf3 Gpr158
Gpr161 Gpr3 Gpr88 Grik1 Grin2a Grin2c Grm5 Grwd1 Gtpbp1 Hbs1l Hc Hdac6 Herc4 Hesx1 Hmgcr Hormad2 Hpse Hsp90aa1 Hspa12a Hspbap1 Hyal1 Id2 Ifi204 Ifi205 Ifi211
Il1f10 Il1rl2 Insig2 Iqcf1 Isg20 Islr2 Itih4 Itsn1 Kcnip4 Kcnj13 Kcnv1 Kctd16 Kif11 Kif20b Kitl Klhl23 Klhl41 Klrk1 Kpna2 Larp1 Lats1 Lgi2 Lipc Lipg Lmo1
Lmo3 Lrrc47 Lrrc61 Lrrd1 Lrriq1 Ltbp1 Macf1 Maged1 Maskbp3 Mcf2 Mcf2l Mcm9 Mcts1 Meis2 Mepce Mia2 Mif4gd Mndal Mon2 Mpdz Mrps22 Mrrf Mtap Mtcl3 Mthfr
Mtres1 Mtss1 Myc Mylk Myrip Myt1l N4bp2 Nabp1 Napg Ncam2 Ncoa1 Ncoa2 Neb Neil3 Nemf Neurog1 Nlrp4a Nlrp4b Nlrp4c Nlrp4e Nlrp4f Nmd3 Nnmt Notch2 Npvf
Nt5dc1 Nxt1 Opa3 Or10a3 Or10a3b Or10a3m Or10a3n Or10a48 Or10a49 Or4e2 Or52n1 Or5af1 Or5af2 Or5bw2 Or5k15 Or5k16 Or5k17 Or9e1 Pcdh11x Pcdh17 Pcdha2 Pcdhb13 Pcdhga9 Pced1b Pcm1
Pcnx1 Pde11a Pde4b Pde4d Pde6h Pex1 Pgbd1 Phf8 Piezo2 Pik3cb Pkd1l2 Pla2g4e Plac9 Plpp1 Poldip3 Polq Polr2b Pomgnt2 Popdc2 Postn Ppib Ppp1cb Ppp1r1b Ppp3cc Prdx6
Prdx6b Prom1 Prr27 Ptk2b Ptprb Pum2 Rab36 Ralgapb Rapgef4 Rcc2 Rhobtb3 Rims1 Ripply1 Rnasel Rnf181 Rps14 Rps4x Rtn4 Sall1 Sall4 Saxo6 Scamp1 Scamp4 Sclt1 Scn8a
Sec16b Senp6 Serpinb10 Sh3d19 Six1 Slc18b1 Slc1a7 Slc20a2 Slc22a21 Slc22a5 Slc4a8 Slc4a9 Slc5a9 Slf2 Smco1 Smco3 Snrpc Spg11 Spidr Stard3nl Stat3 Stim2 Stk4 Ston2 Sucnr1
Sult1c1 Sun3 Svil Syne1 Synpo2 Syt14 Tafa1 Tal2 Tas2r119 Tas2r120 Tas2r136 Tasor Tbc1d5 Tceal1 Tcof1 Tdrd7 Tecta Tef Tfr2 Tgm7 Tia1 Tln2 Tmem114 Tmem207 Tmem35b
Tmie Tmprss13 Tpte Trappc10 Trappc14 Trappc3l Trmt9b Trpc4 Trpm7 Tsga10 Txndc9 Uba1 Ube2w Ubl7 Vcan Washc4 Xpc Zc3h14 Zcchc4 Zcwpw1 Zdhhc14 Zfp516 Zfp59 Zfp60 Zfp607a
Zfp607b Zfp626 Zfp804a Zfp850 Zfx Zmiz1 Zng1

Transcription factor: Pou4f1 (POU domain, class 4, transcription factor 1)
